Transcription factor: REST (RE1 silencing transcription factor)
Species: Homo sapiens
Database: ChEA3 tissue library, breast
Content: genes co-expressed with the factor in samples of this tissue

Co-expressed genes (300):
RP11-211A18.1, HIGD1AP17, RP11-586E1.1, RP11-72M10.4, OR13K1P, RP11-811I15.1, IGHEP1, KRT18P38, IFNWP4, RP11-23B5.2, OR2AQ1P, RP11-46P12.1, RP11-56P9.6, AC018735.1, LL22NC03-84E4.11, SPEM1, OR10AA1P, POLR3GP2, RP11-567B20.1, FAM90A22, SPEM2, PNPLA1, RP11-46D6.5, CTD-2037K23.1, NKX2-4,
RP11-344A7.1, RP11-537H15.4, RP11-61K20.1, RP11-46D6.4, RP11-301G19.2, RP11-446H18.1, STRADBP1, AK6P1, RP11-191H23.1, POU4F3, RPL7P22, XRCC6P5, NEXMIF, FRMPD2B, MTCP1, AC017081.2, LRRC74A, CLEC4GP1, TUBB1P1, ZNF660, USP17L8, GSTA11P, SPZ1, RP11-384D10.1, HMGB3P2,
OR5BJ1P, PSORS1C2, RP11-272G22.3, AC005154.7, TRIL, PFN1P4, SLC35F4, DUX4L32, SAPCD2P3, RP11-81B10.2, FAM90A4P, ZNF543, PSORS1C1, ZNF776, RP11-393N4.1, AADACL3, OR7E111P, EIF4E1B, UGT3A1, PFN1P12, CTBP2P4, RP3-422G23.4, AP000721.4, BRCC3P1, BST1,
KB-1027C11.4, CTC-360J11.7, RPL7P12, ZNF473, ZNF148, CTD-2126E3.5, RP11-485B17.10, GLB1L, HCAR2, TP53TG5, TUBB8P11, RPS12P21, MST1L, RPL3P11, NDST2, MADCAM1, TAF3, SLC60A2, USP17L15, GJB6, ARID2, SLC1A7, POLR3K, HSPA12A, PRPF38AP1,
USP17L11, TMEM72, XRN1, TMEM238L, ERCC6L2, OR4C48P, RP11-622O11.5, ERG, SUN3, ZNF737, LCE1A, CPQ, LRRC37A15P, PFN1P3, OR7E155P, THSD7B, RP11-687F6.4, CTD-2530H12.5, CH17-13I23.2, USP17L17, NF1P8, RP1-95L4.3, RP11-432M8.12, RP11-134E15.1, CEP350,
BTBD7, USP45, RP11-359B20.1, RP11-59E19.3, STX1A, RPL21P104, FRMPD2, OXCT2, ZBED6, MED13, AC004893.10, ATAD2B, CCSER1, OTUD4P1, ZNF252P, LDB1, AC073465.1, SP3, RP11-597D13.7, RP11-166N6.3, RP11-67P15.1, RIF1, TLL2, FRMPD3, RP3-336K20__B.2,
MGA, RP1-40G4P.1, SYT15, RP11-1281K21.3, RP11-432M8.5, BIRC6, DCAF11, CHD6, RP11-321E2.2, MST1P2, PRELID3A, USP17L9P, ADNP2, GAPVD1, MAP3K2, PPP1R3D, ZNF254, IGKV1OR1-1, ZNF248, HECTD1, MAK, ZNF12, ZNF845, NSD1, AC019109.1,
FBXO21, IZUMO2, RBAK, DDX6, AC008069.2, PASK, KLHL36, RUNX3, PCDHB12, KYNUP2, CHD1, LRRC58, RLN3, RBM12B, RYR3, ZNF564, RO60, SCIMP, ZNF229, ALMS1, KDM5B, AC009487.6, BRCA2, CPNE6, TUBB8P1,
CLPX, MPPE1P1, USP17L6P, USP17L14P, DUX4L46, HAPSTR1, RP11-250H24.6, ZNF510, PTBP3, SBNO1, PSMB3P2, SLC51B, ZNF460, ZMYM2, SLC17A4, SETX, LINC01347, HELZ, TRIP11, DICER1, ELK4, NKAIN3, BRWD1, SLC13A3, MAGOH2P,
RP11-505K9.4, SPOPL, SIX4, ACER2, USP17L16P, PHACTR2, BAGE2, TUBB8P6, NF1P6, RALGAPA1, ABC7-42404400C24.1, CLUH, TET2, RP3-389A20.2, PLCG2, OR10AK1P, PRR14L, BCLAF1, SCAF11, PARG, SEC23IP, NRIP1, TLK2, INPP4B, CRAT,
PCDHAC1, CHD8, PDS5B, ZNF451, DPY19L4, RLIM, OTUD7B, TMED8, CHST5, DMXL1, AC012078.2, UBR3, APPBP2, LHX9, MIB1, RP11-362I1.2, USP17L10, FAM90A24, RANBP2, STX17, SCAF8, AC002310.10, GOLGA8VP, WFDC3, OR7E108P,
HMGB1P39, DMXL2, ARHGAP42P4, GS1-124K5.12, RP11-432M8.9, CREB1, ZNF217, H2AC20, ZDHHC20, SLC2A3P4, ZNF627, NBPF1, KLHL11, GAN, PPP6R3, SOCS4, TOP2B, RBM27, PPP4R2, CAND1, B3GALNT1, CFAP52, C5orf47, ATMIN, ARHGAP12
